# NADP binding (GO:0050661)

Organism: Homo sapiens
Source: miEAA, GO Annotations indirect mature

microRNAs (216):
hsa-let-7b-5p, hsa-let-7e-5p, hsa-miR-1-3p, hsa-miR-103a-3p, hsa-miR-106b-5p, hsa-miR-107, hsa-miR-1224-3p, hsa-miR-1225-5p, hsa-miR-1229-5p, hsa-miR-1237-3p, hsa-miR-124-3p, hsa-miR-1248, hsa-miR-125a-5p, hsa-miR-125b-5p, hsa-miR-1260a, hsa-miR-1260b, hsa-miR-1266-5p, hsa-miR-1268a, hsa-miR-1268b, hsa-miR-1275, hsa-miR-1295b-5p, hsa-miR-1302, hsa-miR-1304-3p, hsa-miR-1305, hsa-miR-143-3p,
hsa-miR-146a-5p, hsa-miR-147a, hsa-miR-155-5p, hsa-miR-15a-5p, hsa-miR-15b-5p, hsa-miR-16-5p, hsa-miR-181a-2-3p, hsa-miR-181a-5p, hsa-miR-181b-5p, hsa-miR-188-3p, hsa-miR-18a-3p, hsa-miR-1912-3p, hsa-miR-192-5p, hsa-miR-193b-3p, hsa-miR-195-5p, hsa-miR-200c-3p, hsa-miR-204-5p, hsa-miR-205-5p, hsa-miR-206, hsa-miR-210-3p, hsa-miR-211-5p, hsa-miR-2117, hsa-miR-215-5p, hsa-miR-216a-5p, hsa-miR-216b-5p,
hsa-miR-218-5p, hsa-miR-2355-3p, hsa-miR-24-3p, hsa-miR-2467-3p, hsa-miR-25-3p, hsa-miR-26a-5p, hsa-miR-26b-5p, hsa-miR-27a-3p, hsa-miR-27b-3p, hsa-miR-29b-3p, hsa-miR-302b-3p, hsa-miR-30a-5p, hsa-miR-30b-5p, hsa-miR-3121-5p, hsa-miR-3130-5p, hsa-miR-3136-5p, hsa-miR-3156-3p, hsa-miR-335-3p, hsa-miR-335-5p, hsa-miR-339-5p, hsa-miR-34a-5p, hsa-miR-3616-3p, hsa-miR-3622a-5p, hsa-miR-3657, hsa-miR-3664-3p,
hsa-miR-3678-3p, hsa-miR-3691-3p, hsa-miR-3713, hsa-miR-374a-5p, hsa-miR-374b-3p, hsa-miR-374b-5p, hsa-miR-3911, hsa-miR-3912-5p, hsa-miR-424-5p, hsa-miR-425-5p, hsa-miR-4255, hsa-miR-4269, hsa-miR-4273, hsa-miR-4283, hsa-miR-4289, hsa-miR-4298, hsa-miR-4433a-3p, hsa-miR-4439, hsa-miR-4446-3p, hsa-miR-4446-5p, hsa-miR-4447, hsa-miR-4464, hsa-miR-4472, hsa-miR-4482-5p, hsa-miR-4490,
hsa-miR-4492, hsa-miR-4498, hsa-miR-4514, hsa-miR-4518, hsa-miR-451b, hsa-miR-4524a-5p, hsa-miR-4524b-5p, hsa-miR-4525, hsa-miR-4646-3p, hsa-miR-4648, hsa-miR-4665-5p, hsa-miR-4668-3p, hsa-miR-4669, hsa-miR-4672, hsa-miR-4685-5p, hsa-miR-4692, hsa-miR-4708-5p, hsa-miR-4710, hsa-miR-4711-3p, hsa-miR-4723-5p, hsa-miR-4742-5p, hsa-miR-4747-5p, hsa-miR-4748, hsa-miR-4755-5p, hsa-miR-4766-3p,
hsa-miR-4768-3p, hsa-miR-4770, hsa-miR-4774-5p, hsa-miR-4777-3p, hsa-miR-4789-3p, hsa-miR-4795-5p, hsa-miR-484, hsa-miR-494-5p, hsa-miR-497-5p, hsa-miR-5001-5p, hsa-miR-5006-3p, hsa-miR-5009-5p, hsa-miR-500a-5p, hsa-miR-501-5p, hsa-miR-5010-5p, hsa-miR-503-3p, hsa-miR-503-5p, hsa-miR-504-3p, hsa-miR-5087, hsa-miR-511-5p, hsa-miR-518c-3p, hsa-miR-5196-5p, hsa-miR-541-3p, hsa-miR-543, hsa-miR-548av-3p,
hsa-miR-548g-3p, hsa-miR-5580-5p, hsa-miR-5582-5p, hsa-miR-5698, hsa-miR-571, hsa-miR-574-5p, hsa-miR-581, hsa-miR-592, hsa-miR-6088, hsa-miR-6090, hsa-miR-6132, hsa-miR-623, hsa-miR-625-5p, hsa-miR-629-5p, hsa-miR-644a, hsa-miR-646, hsa-miR-6509-3p, hsa-miR-6513-3p, hsa-miR-653-3p, hsa-miR-654-5p, hsa-miR-670-3p, hsa-miR-6715b-5p, hsa-miR-6740-3p, hsa-miR-6756-5p, hsa-miR-6758-3p,
hsa-miR-6766-5p, hsa-miR-6768-5p, hsa-miR-6769a-3p, hsa-miR-6769a-5p, hsa-miR-6769b-5p, hsa-miR-6798-5p, hsa-miR-6805-5p, hsa-miR-6823-5p, hsa-miR-6830-3p, hsa-miR-6832-3p, hsa-miR-6836-5p, hsa-miR-6837-5p, hsa-miR-6838-5p, hsa-miR-6839-3p, hsa-miR-6846-5p, hsa-miR-6848-5p, hsa-miR-6853-5p, hsa-miR-6867-5p, hsa-miR-6868-3p, hsa-miR-6870-5p, hsa-miR-7-5p, hsa-miR-7111-5p, hsa-miR-7113-5p, hsa-miR-7156-3p, hsa-miR-7156-5p,
hsa-miR-7161-3p, hsa-miR-762, hsa-miR-7855-5p, hsa-miR-7977, hsa-miR-8058, hsa-miR-8063, hsa-miR-8089, hsa-miR-8485, hsa-miR-892a, hsa-miR-92a-2-5p, hsa-miR-92b-3p, hsa-miR-93-3p, hsa-miR-935, hsa-miR-937-5p, hsa-miR-943, hsa-miR-99b-5p
